Virus RNA-dependent RNA polymerase (Viru RdRP)
Therapeutic Target Database, clinical trial target

Gene: Viru RdRP
Synonyms: HCV NS5B; HCV p68
Class: Kinase
EC number: EC 2.7.7.48
Function: Core protein packages viral RNA to form a viral nucleocapsid, and promotes virion budding. Modulates viral translation initiation by interacting with HCV IRES and 40S ribosomal subunit. Also regulates many host cellular functions such as signaling pathways and apoptosis. Prevents the establishment of cellular antiviral state by blocking the interferon-alpha/beta (IFN-alpha/beta) and IFN-gamma signaling pathways and by inducing human STAT1 degradation. Thought to play a role in virus-mediated cell transformation leading to hepatocellular carcinomas. Interacts with, and activates STAT3 leading to cellular transformation. May repress the promoter of p53, and sequester CREB3 and SP110 isoform 3/Sp110b in the cytoplasm. Also represses cell cycle negative regulating factor CDKN1A, thereby interrupting an important check point of normal cell cycle regulation. Targets transcription factors involved in the regulation of inflammatory responses and in the immune response: suppresses NK-kappaB activation, and activates AP-1. Could mediate apoptotic pathways through association with TNF-type receptors TNFRSF1A and LTBR, although its effect on death receptor-induced apoptosis remains controversial. Enhances TRAIL mediated apoptosis, suggesting that it might play a role in immune-mediated liver cell injury. Seric core protein is able to bind C1QR1 at the T-cell surface, resulting in down-regulation of T-lymphocytes proliferation. May transactivate human MYC, Rous sarcoma virus LTR, and SV40 promoters. May suppress the human FOS and HIV-1 LTR activity. Alters lipid metabolism by interacting with hepatocellular proteins involved in lipid accumulation and storage. Core protein induces up-regulation of FAS promoter activity, and thereby probably contributes to the increased triglyceride accumulation in hepatocytes (steatosis) (By similarity).

Drugs by highest clinical status
Phase 2: AT-527
Investigative: Thiadiazolo[2,3-a]pyrimidine (inhibitor); T-1105 (inhibitor); Pyrimidinyl acylthiourea (inhibitor); FdG (inhibitor); T-1106 (inhibitor); Guanosine-5'-Triphosphate (inhibitor); Pyrophosphate 2- (inhibitor)
